Organism: Danio rerio
Source: Alliance of Genome Resources curated wild-type expression
Aspect: zebrafish anatomy

Genes expressed here (22):
- pcdh19 (protocadherin 19): (Adult, RNA in situ) PMID:25612302
- septin5b (septin 5b): (Adult, RNA in situ) PMID:28261064
- pcdh17 (protocadherin 17): (Adult, RNA in situ) PMID:25612302
- tafa2: (Adult, RNA in situ) PMID:29339520
- dre-mir-153a (microRNA 153a): (Adult, RNA in situ) PMID:17711588
- slc17a6a (solute carrier family 17 member 6a): (Adult, RNA in situ) PMID:29339520
- prr12a (proline rich 12a): (Adult, RNA in situ) PMID:38674426
- dre-mir-221 (microRNA 221): (Adult, RNA in situ) PMID:17711588
- dre-mir-139 (microRNA 139): (Adult, RNA in situ) PMID:17711588
- npy (neuropeptide Y): (Adult, RNA in situ) PMID:29329911
- id1 (inhibitor of DNA binding 1, HLH protein): (Adult, RNA in situ) PMID:26107416
- id2a (inhibitor of DNA binding 2a): (Adult, RNA in situ) PMID:26107416
- prr12b (proline rich 12b): (Adult, RNA in situ) PMID:38674426
- kiss1ra (KISS1 receptor a): (Adult, immunohistochemistry) PMID:31471710
- id4 (inhibitor of DNA binding 4): (Adult, RNA in situ) PMID:26107416
- slco1c1 (solute carrier organic anion transporter family, member 1C1): (Adult, RNA in situ) PMID:31797746
- rbfox1 (RNA binding fox-1 homolog 1): (Adult, RNA in situ) PMID:38374212
- gnaq (G protein subunit alpha q): (Adult, immunohistochemistry) PMID:36437928
- dre-mir-222 (microRNA 222): (Adult, RNA in situ) PMID:17711588
- id3 (inhibitor of DNA binding 3): (Adult, RNA in situ) PMID:26107416
- cyp19a1b (cytochrome P450 family 19 subfamily A member 1b): (Adult, RNA in situ) PMID:15474538; (Juvenile:Days 45-89, immunohistochemistry) PMID:17937394; 1 more
- pgr (progesterone receptor): (Adult, immunohistochemistry) PMID:22140581

Structure: rostral tuberal nucleus
Diencephalic nucleus which is the most anterior and lateral part of the ventral hypothalamic zone. From Neuroanatomy of the Zebrafish Brain.
Identifier: ZFA:0000581
Synonyms: anterior tuberal nucleus; nucleus tuberis anterior
Parent terms: is a diencephalic nucleus; part of ventral hypothalamic zone
